# cellular response to UV-C

Organism: Mus musculus
Source: Gene Ontology annotations
Aspect: biological process
Evidence codes: IEA electronic annotation; IGI genetic interaction; IMP mutant phenotype

Any process that results in a change in state or activity of a cell (in terms of movement, secretion, enzyme production, gene expression, etc.) as a result of a UV-C radiation stimulus. UV-C radiation (UV-C light) spans the wavelengths 100 to 280 nm.

Genes annotated directly (6):
- Pierce1 (piercer of microtubule wall 1): acts upstream of or within, IMP PMID:21159655
- Trp53 (transformation related protein 53): acts upstream of or within, IGI with Ei24 PMID:24014029
- Ei24 (etoposide induced 2.4 mRNA): acts upstream of or within, IGI with Trp53 PMID:24014029
- Poli (polymerase (DNA directed), iota): acts upstream of or within, IGI with Polh PMID:17114294; IMP PMID:17114294
- Polh (polymerase (DNA directed), eta (RAD 30 related)): acts upstream of or within, IGI with Poli PMID:17114294; IMP PMID:17114294
- Mdm2 (MDM2 proto-oncogene): involved in, IEA

Identifier: GO:0071494
Synonyms: cellular response to germicidal ultraviolet light stimulus; cellular response to germicidal ultraviolet radiation stimulus; cellular response to shortwave ultraviolet light stimulus; cellular response to shortwave ultraviolet radiation stimulus; cellular response to UV-C light stimulus; cellular response to UV-C radiation stimulus
Parent terms: is a response to UV-C; is a cellular response to UV
